cytidine catabolic process
Arabidopsis thaliana, Gene Ontology annotations

The chemical reactions and pathways resulting in the breakdown of cytidine, cytosine riboside, a widely distributed nucleoside.

Identifier: GO:0006216
Synonyms: cytidine breakdown; cytidine catabolism; cytidine degradation
Parent terms: is a cytidine metabolic process; is a pyrimidine ribonucleoside catabolic process
Aspect: biological process
Evidence codes: IMP mutant phenotype

Genes annotated directly (1):
- CDA1 (cytidine deaminase 1): acts upstream of or within, IMP PMID:27208239
